Organism: Drosophila melanogaster
Source: Alliance of Genome Resources curated wild-type expression

Genes expressed here (2):
- Or23a (Odorant receptor 23a): (adult stage, in situ reporter) PMID:10903570
- Or69a (Odorant receptor 69a): (adult stage, in situ reporter) PMID:16139208

Structure: antennal lobe glomerulus D
Dorsal glomerulus of the adult antennal lobe. It lies dorsal to glomerulus DC1, and medial to glomerulus DL4.
Identifier: FBbt:00003960
Synonyms: antennal glomerulus D
Parent terms: is a adult olfactory antennal lobe glomerulus
